# Golgi membrane

Organism: Mus musculus
Source: Gene Ontology annotations
Aspect: cellular component
Evidence codes: EXP inferred from experiment; IBA biological aspect of ancestor; IC inferred by curator; IDA direct assay; IEA electronic annotation; IMP mutant phenotype; ISO sequence orthology; ISS sequence or structural similarity; NAS non-traceable author statement; TAS traceable author statement

The lipid bilayer surrounding any of the compartments of the Golgi apparatus.

Genes annotated directly (165):
- Arfgef2: located in, ISO; ISS; IEA
- Abca7: located in, EXP PMID:16908670; IEA
- Chst5: located in, IEA; ISS
- Smpd3 (sphingomyelin phosphodiesterase 3, neutral): located in, EXP PMID:15764706; IEA; ISO
- Slc35a1: is active in, IBA | located in, IDA PMID:10085119; EXP PMID:15932921; EXP PMID:8755516; IEA
- Ftcd: is active in, IBA | located in, ISO; IEA
- Large2: located in, EXP PMID:15958417; IEA; ISO
- Large1: located in, IDA PMID:23723439; ISS; IEA; ISO
- Slc72a1: is active in, IBA | located in, IDA PMID:28179877; IEA
- Aph1b: located in, NAS PMID:15274632
- Creb3: located in, ISS; ISO
- Man1a2: is active in, IBA | located in, IDA PMID:11042173; IEA
- Arhgap32: located in, EXP PMID:17663722; IEA; ISO
- Psen1: located in, EXP PMID:19834068; IEA; ISO
- Sec23a: located in, IDA PMID:11042173
- Ndfip1: located in, IC PMID:11748237; IEA
- Trpc2: located in, IDA PMID:10998353
- Slc35a3: is active in, IBA | located in, IEA; ISS; ISO
- Copg1 (coatomer protein complex, subunit gamma 1): is active in, IBA | located in, IDA PMID:29437892; IEA; ISO
- Chp1: located in, ISS; ISO
- Chpt1: is active in, ISO | located in, ISS; IEA
- Mapk8ip3: located in, IDA PMID:11106729
- Copg2: is active in, IBA | located in, IDA PMID:29437892; IEA
- Lrrk2: located in, EXP PMID:17120249; EXP PMID:29212815; IEA; ISO
- Arfgap2: is active in, ISS; ISO; IEA | located in, IEA
- Zdhhc15: located in, EXP PMID:18596047; ISS; IEA; ISO
- Scap: located in, EXP PMID:26311497; IEA; ISS; ISO
- Fzd5: located in, EXP PMID:11520064; IEA
- Gimap1: located in, EXP PMID:21487483; IEA
- Traf3ip3: located in, EXP PMID:26195727; IEA; ISO; ISO PMID:31390091
- Cadm4: located in, IDA PMID:39327467; IEA
- Gbp5: is active in, IEA; ISO | located in, ISS; IEA; ISO
- Slc35g3: is active in, IMP PMID:41222000 | located in, IEA
- Uxs1: is active in, ISS; IEA; ISO | located in, ISO
- Zdhhc7: located in, EXP PMID:18596047; EXP PMID:25301068; IEA; ISO
- Golga7: located in, ISO; ISS; IEA
- Rab2b: is active in, IBA | located in, EXP PMID:28930687; EXP PMID:34714330; IEA
- Map4k2 (mitogen-activated protein kinase kinase kinase kinase 2): located in, EXP PMID:8643544; IEA
- Hs2st1: located in, EXP PMID:11687650; IEA
- Slc35a4: is active in, IBA | located in, IEA; ISS; ISO
- Golga3: is active in, IBA | located in, IDA PMID:11042173; ISS; ISO
- Rab2a: is active in, IBA | located in, EXP PMID:34714330; IEA; ISO
- Paqr3: is active in, IEA; ISO | located in, EXP PMID:17724343; EXP PMID:26311497; IEA; ISO
- Rab44: located in, EXP PMID:28791425; IDA PMID:28791425; IEA
- Srebf2: located in, NAS PMID:28849786; IEA; ISO
- Fkrp (fukutin related protein): is active in, IBA | located in, EXP PMID:12471058; EXP PMID:17554798; IDA PMID:26923585; ISS; 2 more
- Lpcat2: located in, EXP PMID:17182612; IEA
- Glg1: is active in, IBA | located in, IDA PMID:9034150; EXP PMID:9099943; IEA; ISO
- Tlcd3b: located in, EXP PMID:23275342; IEA
- Arfgap1 (ARF GTPase activating protein 1): is active in, ISS; IBA; ISO | located in, ISO
- Wls: located in, EXP PMID:19841259; ISS; IEA; ISO
- Rab21: located in, EXP PMID:16754960; IEA
- Rab33b: located in, EXP PMID:18448665; EXP PMID:9512502; ISS; IEA; 1 more
- Bet1: located in, IDA PMID:9094723; IEA; ISO PMID:15728249
- Cspg5: located in, EXP PMID:10617623; EXP PMID:12885772; IEA
- Zdhhc21: is active in, ISO PMID:16864653 | located in, ISS; IEA
- Nipal1: located in, EXP PMID:32439805; IEA
- Ext2 (exostosin glycosyltransferase 2): located in, IC PMID:10639137; IEA; ISO
- B3galt1: is active in, IBA | located in, IDA PMID:11042173; IEA
- Zdhhc13: is active in, IBA | located in, IDA PMID:18794299; EXP PMID:19299482; EXP PMID:25253725; IEA
- Rheb: is active in, IDA PMID:16631613 | located in, IEA; ISO
- Tmem87a: located in, IDA PMID:38992057; ISS; IEA; ISO
- Yif1b: is active in, IBA | located in, EXP PMID:33103737; IEA; ISO
- Slc35d2: is active in, ISS; IBA; ISO | located in, ISS; IEA
- Slc35a2: is active in, IDA PMID:10578063; IBA | located in, IDA PMID:10578063; IEA; ISS; ISO
- Trappc4: located in, EXP PMID:11018053; IEA
- Panx2: located in, EXP PMID:20529862; IEA
- Arf1: located in, EXP PMID:11950392; IEA; ISO
- Sh3glb1: located in, EXP PMID:17086176; IEA; ISO
- Mmgt1: located in, EXP PMID:18057121; TAS; IEA
- Slc35c1: is active in, IMP PMID:17276979; IBA | located in, ISS; IEA; ISO
- Nlrp3: located in, EXP PMID:28716882; EXP PMID:30487600; IEA; ISO
- Mymk: located in, IDA PMID:28860190; IEA
- Lmtk3: located in, EXP PMID:24760852; IEA
- B4galnt1: located in, IEA; ISS; ISO
- Mymx: is active in, IBA | located in, IDA PMID:28569745
- B4gat1: located in, EXP PMID:23217742; IEA; ISO
- Stx5a: is active in, IBA | located in, TAS PMID:9094723; ISS; IEA; ISO
- Slc35a5: is active in, ISS; IBA; IEA; ISO | located in, IEA; ISS
- Tmed10: located in, EXP PMID:10660306; IEA; ISO
- Pgap2: located in, IEA; ISS; ISO
- Nmnat2: located in, EXP PMID:23610559; IEA; ISO
- Slc39a13: located in, EXP PMID:18985159; IEA; ISO
- Has3: located in, EXP PMID:16014622; IEA; ISO
- Scamp3: located in, IDA PMID:11042173
- Wscd2: located in, IDA PMID:35864127; IEA
- Xylt1: located in, EXP PMID:24161523; ISS; IEA; ISO
- Slc2a1 (solute carrier family 2 (facilitated glucose transporter), member 1): is active in, IDA PMID:10759149
- Aldh7a1: is active in, ISS; ISO | located in, ISS; IEA; ISO
- Gba2: located in, IDA PMID:23250757; IEA
- Ncstn: located in, NAS PMID:15274632
- Fut9: located in, EXP PMID:12626397; IEA
- Man2a1 (mannosidase 2, alpha 1): is active in, IBA | located in, IDA PMID:11042173; IEA; ISO
- Asap1: located in, ISS; ISO
- Dennd5a: located in, EXP PMID:22558185; IEA
- Gosr1: is active in, IBA | located in, IDA PMID:10747018; IEA; ISO; ISO PMID:15728249
- Mbtps1 (membrane-bound transcription factor peptidase, site 1): is active in, IEA; ISO | located in, EXP PMID:9990022; TAS; IEA; ISO
- Slc35b3: is active in, IDA PMID:20011239; IDA (part of trans-Golgi network) PMID:20011239; IBA; ISO | located in, ISS; IEA
- Fktn: is active in, IBA | located in, EXP PMID:12471058; IDA PMID:26923585; ISS; IEA; 1 more
- Fam20b: located in, EXP PMID:22900076; IEA; ISO
- Slc9d1 (solute carrier family 9 member D1): located in, EXP PMID:37554015; IEA; ISO
- Sec22b: is active in, IBA | located in, IDA PMID:11042173; IDA PMID:9094723
- Atp8a2 (ATPase, aminophospholipid transporter-like, class I, type 8A, member 2): located in, EXP PMID:24413176; IEA
- Gosr2: located in, IDA PMID:9094723; ISS; IEA; ISO
- Mbtps2 (membrane-bound transcription factor peptidase, site 2): located in, TAS; ISS; IEA
- Psenen: located in, NAS PMID:15274632
- Lpcat1: located in, EXP PMID:16704971; IEA
- St6galnac1: is active in, ISS; IBA; IEA; ISO | located in, ISS; IEA
- Slc30a7 (solute carrier family 30 (zinc transporter), member 7): located in, EXP PMID:12446736; EXP PMID:19283665; IEA; ISO
- Dbnl: located in, EXP PMID:16452483; IEA
- Atg9a: located in, IDA PMID:27587839; IEA; ISO
- Atg9b: located in, ISS
- Sgms1: is active in, IBA | located in, ISS; IEA; ISO; ISS PMID:14685263
- Gpsm1: colocalizes with, ISO | located in, IEA
- Bcap31: located in, IDA PMID:11042173
- Sting1: is active in, ISO | located in, IDA PMID:27324217; IDA PMID:29973723; IEA; ISO
- Emp2: located in, EXP PMID:12189152; EXP PMID:14978215; EXP PMID:16487956; IEA; 1 more
- Aph1a: located in, NAS PMID:15274632
- Mgat5b: located in, EXP PMID:16413118; IEA
- Otof: located in, EXP PMID:18772196; IEA
- Vps45: is active in, IBA | located in, IDA PMID:9045632; IEA
- Clstn3: located in, EXP PMID:12498782; IEA
- Abhd14a (abhydrolase domain containing 14A): located in, ISS
- Bet1l: located in, IDA PMID:9242691; IEA; ISO
- Rab6a (RAB6A, member RAS oncogene family): located in, EXP PMID:31218450; ISS; IEA; ISO
- Scyl3: located in, IDA PMID:29437892
- Man1a: is active in, IBA | located in, IDA PMID:11042173; IEA
- Clstn2: located in, EXP PMID:12498782; IEA
- Srebf1: located in, EXP PMID:21459323; TAS; IEA
- Zdhhc17: is active in, IBA | located in, EXP PMID:18596047; EXP PMID:25253725; ISS; IEA; 1 more
- Golga5: is active in, IBA | located in, IDA PMID:9915833; IEA; ISO
- Gfy: located in, IDA PMID:23926254; IEA
- Hyal2: located in, ISO; ISS PMID:21740893
- Gnai3: colocalizes with, IEA; ISO
- Golga2: located in, IDA PMID:29437892; TAS
- Slc35b2: is active in, IDA PMID:20011239; IDA (part of trans-Golgi network) PMID:20011239; IBA | located in, ISS; IEA; ISO
- Irgm2: is active in, IDA PMID:34078740 | located in, IEA; ISO
- Inpp5e: located in, IDA PMID:10806194
- Slc26a9: is active in, ISS; ISO
- Tpst2: located in, TAS; ISS; IEA; ISO
- Irgm1: is active in, IDA PMID:24751652 | located in, EXP PMID:15294976; EXP PMID:15908352; EXP PMID:20072621; IEA; 1 more
- Slc30a5: is active in, IEA; ISO PMID:11904301 | located in, ISS; ISO
- Sgms2: is active in, IBA | located in, IEA; ISO; ISS PMID:14685263
- Trappc3: located in, IDA PMID:15728249
- Snapin: located in, EXP PMID:17101137; IEA
- Tmem50b: located in, EXP PMID:18541381; IEA
- Mmgt2: located in, EXP PMID:18057121; TAS; IEA
- Zdhhc12 (zinc finger, DHHC domain containing 12): located in, EXP PMID:25025157; IEA
- Manea: is active in, IBA; IEA; ISO | located in, IEA
- Arfgap3: is active in, ISS; ISO | located in, IEA
- Gbp2b: is active in, ISO | located in, IEA; ISO
- Rab30: located in, IDA PMID:38796472; IEA; ISO
- Zdhhc3: located in, EXP PMID:15229235; EXP PMID:16129400; EXP PMID:18596047; IDA PMID:39327467; 2 more
- Rhbdd2: located in, IDA PMID:23386608
- Pgap4: is active in, IBA | located in, IEA; ISS; ISO
- Gabarapl2: located in, IDA PMID:10747018; IEA; ISO
- Srgn: is active in, IBA | located in, ISO
- Mtcl2: located in, EXP PMID:35543016; IEA
- Mgat4d: located in, EXP PMID:20805325; ISS; IEA; ISO
- Tmem165: located in, EXP PMID:30622138; IEA
- Gal3st1: located in, TAS PMID:11917099; IEA
- Wscd1: located in, IDA PMID:35864127; IEA
- Mpp4: located in, IDA (part of outer limiting layer of retina) PMID:15914641
- Copb1 (coatomer protein complex, subunit beta 1): located in, EXP PMID:16476741; EXP PMID:19587158; EXP PMID:7593324; IEA; 1 more
- Chst4: located in, EXP PMID:15111310; IEA

Genes annotated directly: located in, TAS (4):
Creb3l4, Mmp14, Notch1, Slc30a8

Genes annotated directly: located in, IEA (128):
Ndst4, Pofut3, Sybu, Arl3, Chst14, A4gnt, Agtrap, St6galnac2, Galnt17, Galnt18, Copz1, Cav2, Cav3, Galnt15, Chst9, Gbgt1, St8sia1, Tmem87b, Myo18a, Faah, Gcc1, Tmed9, Gcnt3, Fndc3a, Prkci,
Chst13, Man1c1, Ust, St6galnac5, Slc50a1, Leprot, Scara3, Stx16, Galnt9, Trip11, St6galnac4, St6galnac6, Coro7, Pofut4, Galnt13, Golt1a, Cnih1, Maneal, Tmem167b, Rasgrp1, Golt1b, Arhgap21, Tmem132a, Crhr2, Llgl1,
Kif13a, Copa, Gcnt2, Vti1a, Chst11, Cope, Tmbim4, Stx18, Gnpnat1, Rnd3, Rab11fip5, Sec16b, Camk1g, Il17rd, Hras, Marchf4, Galnt10, Ndst2, Erc1, Galntl6, Golph3l, Ndst3, Arcn1, Chpf2, A4galt,
Rfng, B4galnt2, Galnt11, Rap1gap, Hs3st3a1, Rnf24, Cog6, Tmf1, Tmem167, Cog1, Gad2, Chst12, Galnt16, Chst7, Gbf1, Mospd1, Galnt7, Galnt12, St6galnac3, Mfng, Parm1, Rab36, Cog2, Cog8, Gal3st2c,
Tmem130, St8sia6, Pld1, Chst15, Galnt14, Tmem59l, Ykt6, Galnt5, Hs3st2, Hs3st3b1, Chst2, Hs3st5, Serinc3, Chst3, Golim4, Qpctl, Ap3d1, Ebag9, St3gal5, Golph3, Chst8, St3gal6, Copz2, Gcnt4, Hs3st6,
Galnt4, Chst1, Mgat4c

Genes annotated directly: located in, ISS; IEA; ISO (126):
- Abca12 (ATP-binding cassette, sub-family A member 12)
- Abca6 (ATP-binding cassette, sub-family A member 6)
- Abcb6 (ATP-binding cassette, sub-family B member 6)
- Acer3 (alkaline ceramidase 3)
- Adam10 (a disintegrin and metallopeptidase domain 10)
- Ap1g2 (adaptor protein complex AP-1, gamma 2 subunit)
- Apoo (apolipoprotein O)
- Arf4 (ARF GTPase 4)
- Arfgef1 (ARF guanine nucleotide exchange factor 1)
- Arl1 (ADP-ribosylation factor-like 1)
- Armh3 (armadillo-like helical domain containing 3)
- Asah2 (N-acylsphingosine amidohydrolase 2)
- Atf6 (activating transcription factor 6)
- Atl1 (atlastin GTPase 1)
- B4galt4 (UDP-Gal:betaGlcNAc beta 1,4-galactosyltransferase, polypeptide 4)
- Cav1 (caveolin 1, caveolae protein)
- Chst10 (carbohydrate sulfotransferase 10)
- Cln3 (CLN3 lysosomal/endosomal transmembrane protein, battenin)
- Clstn1 (calsyntenin 1)
- Cog7 (component of oligomeric golgi complex 7)
- Cracr2a (calcium release activated channel regulator 2A)
- Dhcr24 (24-dehydrocholesterol reductase)
- Drd2 (dopamine receptor D2)
- Dse (dermatan sulfate epimerase)
- Entpd4 (ectonucleoside triphosphate diphosphohydrolase 4)
- Entpd6 (ectonucleoside triphosphate diphosphohydrolase 6)
- Ext1 (exostosin glycosyltransferase 1)
- Fam20c (FAM20C, golgi associated secretory pathway kinase)
- Gabarap (gamma-aminobutyric acid receptor associated protein)
- Gbp3 (guanylate binding protein 3)
- Gcnt1 (glucosaminyl (N-acetyl) transferase 1, core 2)
- Glt8d1 (glycosyltransferase 8 domain containing 1)
- Gnptab (N-acetylglucosamine-1-phosphate transferase, alpha and beta subunits)
- Golga1 (golgin A1)
- Gorasp2 (golgi reassembly stacking protein 2)
- Gphr (golgi pH regulator)
- Grm6 (glutamate receptor, metabotropic 6)
- Has2 (hyaluronan synthase 2)
- Hepacam2 (HEPACAM family member 2)
- Ica1 (islet cell autoantigen 1)
- Igf2r (insulin-like growth factor 2 receptor)
- Itm2b (integral membrane protein 2B)
- Kdelr1 (KDEL (Lys-Asp-Glu-Leu) endoplasmic reticulum protein retention receptor 1)
- Kdelr2 (KDEL (Lys-Asp-Glu-Leu) endoplasmic reticulum protein retention receptor 2)
- Kdelr3 (KDEL (Lys-Asp-Glu-Leu) endoplasmic reticulum protein retention receptor 3)
- Litaf (LPS-induced TN factor)
- Lyset (lysosomal enzyme trafficking factor)
- Mall (mal, T cell differentiation protein-like)
- Mapkap1 (mitogen-activated protein kinase associated protein 1)
- Marchf2 (membrane associated ring-CH-type finger 2)
- Marchf8 (membrane associated ring-CH-type finger 8)
- Marchf9 (membrane associated ring-CH-type finger 9)
- Mgat1 (mannoside acetylglucosaminyltransferase 1)
- Mmd2 (monocyte to macrophage differentiation-associated 2)
- Mr1 (major histocompatibility complex, class I-related)
- Mtor (mechanistic target of rapamycin kinase)
- Napepld (N-acyl phosphatidylethanolamine phospholipase D)
- Ndst1 (N-deacetylase/N-sulfotransferase (heparan glucosaminyl) 1)
- Oas2 (2'-5' oligoadenylate synthetase 2)
- Osbp (oxysterol binding protein)
- Paqr4 (progestin and adipoQ receptor family member IV)
- Pdcd10 (programmed cell death 10)
- Pi4k2b (phosphatidylinositol 4-kinase type 2 beta)
- Pi4kb (phosphatidylinositol 4-kinase beta)
- Pitpnb (phosphatidylinositol transfer protein, beta)
- Pja2 (praja ring finger ubiquitin ligase 2)
- Pkmyt1 (protein kinase, membrane associated tyrosine/threonine 1)
- Pla2g4a (phospholipase A2, group IVA (cytosolic, calcium-dependent))
- Pld3 (phospholipase D family member 3)
- Plpp3 (phospholipid phosphatase 3)
- Psen2 (presenilin 2)
- Ptges2 (prostaglandin E synthase 2)
- Pxylp1 (2-phosphoxylose phosphatase 1)
- Qsox1 (quiescin Q6 sulfhydryl oxidase 1)
- Rab11a (RAB11A, member RAS oncogene family)
- Rab14 (RAB14, member RAS oncogene family)
- Rab6b (RAB6B, member RAS oncogene family)
- Rhbdf1 (rhomboid 5 homolog 1)
- Rhou (ras homolog family member U)
- Rnf125 (ring finger protein 125)
- Rock1 (Rho-associated coiled-coil containing protein kinase 1)
- Rras2 (RAS oncogene related 2)
- Rtn1 (reticulon 1)
- Rtn3 (reticulon 3)
- Rxylt1 (ribitol xylosyltransferase 1)
- Sacm1l (SAC1 suppressor of actin mutations 1-like (yeast))
- Scamp5 (secretory carrier membrane protein 5)
- Scoc (short coiled-coil protein)
- Slc10a7 (solute carrier family 10 (sodium/bile acid cotransporter family), member 7)
- Slc30a1 (solute carrier family 30 (zinc transporter), member 1)
- Slc30a10 (solute carrier family 30, member 10)
- Slc35f2 (solute carrier family 35, member F2)
- Slc9a8 (solute carrier family 9 (sodium/hydrogen exchanger), member 8)
- Smpd4 (sphingomyelin phosphodiesterase 4)
- Snap29 (synaptosomal-associated protein 29)
- Sorl1 (sortilin-related receptor, LDLR class A repeats-containing)
- Spring1 (SREBF pathway regulator in golgi 1)
- St3gal2 (ST3 beta-galactoside alpha-2,3-sialyltransferase 2)
- St6gal1 (beta galactoside alpha 2,6 sialyltransferase 1)
- St8sia2 (ST8 alpha-N-acetyl-neuraminide alpha-2,8-sialyltransferase 2)
- St8sia4 (ST8 alpha-N-acetyl-neuraminide alpha-2,8-sialyltransferase 4)
- St8sia5 (ST8 alpha-N-acetyl-neuraminide alpha-2,8-sialyltransferase 5)
- Steap2 (six transmembrane epithelial antigen of prostate 2)
- Stx6 (syntaxin 6)
- Surf4 (surfeit gene 4)
- Svip (small VCP/p97-interacting protein)
- Tapbpl (TAP binding protein-like)
- Tmc8 (transmembrane channel-like gene family 8)
- Tmco1 (transmembrane and coiled-coil domains 1)
- Tmem59 (transmembrane protein 59)
- Tnfrsf1a (tumor necrosis factor receptor superfamily, member 1a)
- Tnks (tankyrase, TRF1-interacting ankyrin-related ADP-ribose polymerase)
- Tpst1 (protein-tyrosine sulfotransferase 1)
- Trim23 (tripartite motif-containing 23)
- Ugcg (UDP-glucose ceramide glucosyltransferase)
- Usp32 (ubiquitin specific peptidase 32)
- Whamm (WAS protein homolog associated with actin, golgi membranes and microtubules)
- Yipf6 (Yip1 domain family, member 6)
- Zdhhc18 (zinc finger, DHHC domain containing 18)
- Zdhhc19 (zinc finger, DHHC domain containing 19)
- Zdhhc2 (zinc finger, DHHC domain containing 2)
- Zdhhc20 (zinc finger, DHHC domain containing 20)
- Zdhhc22 (zinc finger, DHHC-type containing 22)
- Zdhhc4 (zinc finger, DHHC domain containing 4)
- Zdhhc8 (zinc finger, DHHC domain containing 8)
- Zdhhc9 (zinc finger, DHHC domain containing 9)

Genes annotated directly: is active in, ISO | located in, ISS; IEA; ISO (4):
Gbp2, Rab11fip3, Rab26, Rab40c

Genes annotated directly: located in, ISO (45):
Clcn3, Igtp, Dnm2, Atp7b, H2-M10.4, Tmbim1, H2-Q7, Rab10, Gnptg, H2-Q6, Tlr9, H2-K1, Tpte, Cttn, Tmc6, H2-M10.2, Rab1a, H2-D1, Gbp7, H2-L, H2-M10.1, Abcb4, Cabp1, Abcb1b, H2-M2,
H2-Q8, Prkce, H2-Q10, H2-M3, Stk24, Cdc42, Kpna2, Sptbn2, H2-Q4, H2-Q1, Rac1, Stk25, Abcb11, Cux1, Stk26, Nsf, H2-Q2, H2-T23, Wasl, Cyp2e1

Genes annotated directly: located in, ISS; IEA (36):
Plce1, Galnt6, Abcg1, Clcn5, Ihh, Abca5, St8sia3, Cog4, Mgat5, Gcnt7, Egfr, Dhh, Xylt2, Sppl2b, Mgat4b, Dop1a, Cog5, Dop1b, Golga7b, Slc16a13, Rab12, Zdhhc14, Ece2, Shh, Sec16a,
Stx12, Gbp4, Mphosph9, Mgat4a, Eef1ece2, Zdhhc23, Gask1b, Hhat, Rab9, Rab29, Tnks2

Genes annotated directly: is active in, IBA | located in, IEA; ISO (5):
Ergic1, Acbd3, Pcsk7, Furin, Rer1

Genes annotated directly: located in, TAS; IEA (5):
Pikfyve Glce Lfng Creb3l2 Creb3l1

Genes annotated directly: is active in, IBA (27):
Atp2c2, B3galt6, Ergic3, Gprasp3, Huwe1, Ift27, Ldlrad4, Lman1l, Pcsk4, Pcsk5, Rgp1, Rnf121, Samd8, Scfd1, Sh3bp5, Slc35b1, Slc35b4, Slc35d1, Slc35d3, Slc35e1, Slc35e2, Slc35e3, Slc35e4, Slc35h1, Tex261,
Tmem181a, Tvp23b

Genes annotated directly: is active in, IBA | located in, ISS; IEA; ISO (15):
Naa60 BC004004 Casd1 Ubiad1 Mgat2 Hpd Acer2 Pmepa1 B3gat1 Pgap3 Atp2c1 Pomgnt1 Hace1 Yif1a Blzf1

Genes annotated directly: located in, IEA; ISO (22):
AU040320, Cbfa2t3, Copb2, Faim2, Glipr2, Golga4, Gopc, Gper1, Gpr108, Grina, Lysmd3, Ndfip2, Nras, Pi4k2a, Pycard, Rab43, Steap4, Tapbp, Tbc1d20, Uso1, Vapa, Vps13b

Genes annotated directly: located in, ISO; IEA (6):
- Actr3 (ARP3 actin-related protein 3)
- Arfip1 (ARF interacting protein 1)
- Cop1 (COP1, E3 ubiquitin ligase)
- Dipk2a (divergent protein kinase domain 2A)
- Dnm1l (dynamin 1-like)
- Prkn (parkin RBR E3 ubiquitin protein ligase)

Genes annotated directly: is active in, IBA | located in, ISS; IEA (4):
B3galnt1, B3gat3, B3gnt8, Unc50

Genes annotated directly: is active in, IBA | located in, IEA (18):
- B3galt4 (UDP-Gal:betaGlcNAc beta 1,3-galactosyltransferase, polypeptide 4)
- B3gnt3 (UDP-GlcNAc:betaGal beta-1,3-N-acetylglucosaminyltransferase 3)
- Man2a2 (mannosidase 2, alpha 2)
- B3gnt7 (UDP-GlcNAc:betaGal beta-1,3-N-acetylglucosaminyltransferase 7)
- B3gat2 (beta-1,3-glucuronyltransferase 2)
- B3galt2 (UDP-Gal:betaGlcNAc beta 1,3-galactosyltransferase, polypeptide 2)
- B3gnt6 (UDP-GlcNAc:betaGal beta-1,3-N-acetylglucosaminyltransferase 6)
- B3gnt2 (UDP-GlcNAc:betaGal beta-1,3-N-acetylglucosaminyltransferase 2)
- B3gnt5 (UDP-GlcNAc:betaGal beta-1,3-N-acetylglucosaminyltransferase 5)
- B3galt9 (beta-1,3-galactosyltransferase 9)
- B3gnt4 (UDP-GlcNAc:betaGal beta-1,3-N-acetylglucosaminyltransferase 4)
- Lman2 (lectin, mannose-binding 2)
- Sys1 (SYS1 Golgi-localized integral membrane protein homolog (S. cerevisiae))
- Lman2l (lectin, mannose-binding 2-like)
- B3galt5 (UDP-Gal:betaGlcNAc beta 1,3-galactosyltransferase, polypeptide 5)
- B3gnt9 (UDP-GlcNAc:betaGal beta-1,3-N-acetylglucosaminyltransferase 9)
- Lman1 (lectin, mannose-binding, 1)
- B3galnt2 (UDP-GalNAc:betaGlcNAc beta 1,3-galactosaminyltransferase, polypeptide 2)

Shown not to apply (1):
- Syndig1 (synapse differentiation inducing 1): located in, IDA PMID:20152115

Complexes and other annotated entities (4):
- Gamma-secretase complex, Aph1a-Psen1 variant: located in, NAS PMID:15274632
- Gamma-secretase complex, Aph1a-Psen2 variant: located in, NAS PMID:15274632
- Gamma-secretase complex, Aph1b-Psen1 variant: located in, NAS PMID:15274632
- Gamma-secretase complex, Aph1b-Psen2 variant: located in, NAS PMID:15274632

Further genes annotated to more specific terms (5):
C3, Cfb, Cfp, Hid1, Nucb1

Identifier: GO:0000139
Synonyms: Golgi apparatus membrane
Parent terms: is a bounding membrane of organelle; part of Golgi apparatus
Child terms with annotated genes: extrinsic component of Golgi membrane (1); lumenal side of Golgi membrane (1); cytoplasmic side of Golgi membrane (4)
